Organism: Homo sapiens
Source: Harmonizome dataset GO Biological Process Annotations 2023
Set type: biological process
Association: gene-biological process associations from curated gene annotations
Measurement: association by literature curation

Genes (8):
ARF1 LGMN WNT5A CHRNB1 ARHGAP39 WNT7A CHRNA7 PICK1

Gene set: postsynapse organization
Link: http://amigo.geneontology.org/amigo/term/GO_0099173
